Loeys-Dietz syndrome 1
Caenorhabditis elegans, Alliance of Genome Resources disease annotations

A Loeys-Dietz syndrome that has material basis in heterozygous mutation in the TGFBR1 gene on chromosome 9q22.

Identifier: DOID:0070235
Synonyms: AAT5; familial thoracic aortic aneurysm 5; familial throacic aortic aneurysm 5; Furlong syndrome; LDS1; Loeys-Dietz syndrome, type 2A
Parent terms: is a Loeys-Dietz syndrome; is a thoracic aortic aneurysm
Evidence codes: IEA electronic annotation

Associated genes (2):
- daf-1 (Cell surface receptor daf-1): implicated via orthology, IEA based on TGFBR1 (Hsa)
- sma-6 (Serine/threonine-protein kinase receptor sma-6): implicated via orthology, IEA based on TGFBR1 (Hsa)
